Transcription factor: SOX13 (SRY-box transcription factor 13)
Species: Homo sapiens
Database: ChEA3 tissue library, heart
Content: genes co-expressed with the factor in samples of this tissue

Co-expressed genes (300):
PGS1, TTC19, USP39, TCF7L1, OLFM2, FOXRED1, ZNF687, WSCD1, CCDC136, ADCY1, USP19, PRDM14, BRPF1, SCNN1A, ZFP64, ERICH1, CDO1, GGA1, EIF2D, DHODH, TRPT1, BRD1, MRM3, CLK3, TRIM66,
FHDC1, ABHD12B, KHDC4, CTB-50L17.10, DPF2, TONSL, MYO7A, CC2D1A, TRPV1, HERPUD2, STAP2, MFSD2B, PHYHD1, ZFR2, TATDN3, ADISSP, ATCAY, HCFC1R1, KLC4, LIMK1, TAF8, SLC25A10, RAP1GAP, SS18L1, PKN1,
RNF157, ZNF83, XRCC1, POP5, SIPA1L3, PER1, TRAPPC12, ZSCAN10, TCFL5, WDR12, LEMD2, CASP10, UQCC3, C12orf76, ARHGEF39, USP54, DDX25, ZNF677, PAAF1, ZNF585A, FRMPD1, DNM2, NME6, DAB1, MRI1,
NFKBIB, FNTA, PROSER3, RUVBL2, PRPSAP2, POC1B, THOC3, PSMG3, SLC36A4, CLCN2, KIF18B, LRSAM1, AMDHD1, TSR3, ZNF114, PSMD12, ARHGAP33, PSD4, ARHGAP8, GMIP, YRDC, ZBTB40, C21orf58, ADARB1, MRTFA,
UNC119, IGSF1, TMEM138, NOS2P3, DCAF16, NFATC2IP, TENM1, SMCR8, KLK10, MAP1LC3C, RFC4, CEP63, KDM1B, AP3D1, MROH8, CD40, CYTH4, SWSAP1, EEF1A1P4, TIMCC, FAM161A, GALK2, ENGASE, RGL3, PPP6C,
CFAP46, RPS6KA5, EMC4, SLC35E3, THEM4, TYW5, RNASE10, AARS1, ANKMY1, CEP76, PRKD3, TULP2, MANSC1, ZNF253, NRDE2, MRE11, LY75-CD302, GLE1, FUT3, ASF1B, DEF6, DYNC2LI1, TRPV4, SLC51A, GPN2,
TSSC2, RANBP3, CXCL16, SAMD4B, ACBD7, INPP5F, CCDC125, SANBR, GOLGA2P5, WASH6P, AP003068.18, B3GALT1, AP1G1, RELB, TAOK2, TGFA, ST7L, ZNF589, NEK2, MS4A4E, AK7, GNG3, ZCWPW2, C16orf89, P2RX3,
PSTPIP1, ZNF556, NTRK3, ANKRD36B, SLC27A5, MTBP, TDRD12, SLIRP, MAP3K15, CFAP74, KCNAB3, SGK3, SEC14L6, PCDHA9, SDCCAG8, TALDO1, CACNA1B, RP3-499B10.3, SLC38A11, PLD6, PUM3, NIBAN3, CIROZ, ZNF724, MRPS23,
LRTOMT, STAR, GIMAP2, PRDM7, KB-1980E6.2, SLC16A2, HMGB1P8, ELAPOR1, RP11-820K3.3, LAX1, CATSPERG, ACTG1P9, CASP8, THADA, RP11-386I23.1, RNF212, MUC20P1, HYAL1, CD70, COQ7, MPZL3, BLVRB, ZNF544, KRT8P11, SPATA21,
SLC9A4, CCL28, FCGR3B, ZNF765, USPL1, INIP, CDH15, CNBD2, ZMAT1, AC008686.1, MZB1, SLC6A11, ZNF419, SMOX, BMP8B, CZIB, ACER3, ETF1P2, RP11-270M14.1, GALR1, IFT20, FAM9B, KLF2P4, ZNF212, RPL21P135,
CLLU1, RIMKLBP2, DISP1, MPPED1, CAMK1G, SGO2, AC083899.1, TWIST1, KCNV2, IL1R2, RP13-130D24.1, SULT1C4, SPATA31C1, PKMP5, TMEM68, ANKRD36BP2, RPSAP69, RP11-1016B18.1, GSDMA, SDR42E1, SCML4, UBASH3A, XRCC3, C4orf36, RP11-331G2.6,
ARHGAP42P4, SHC1P2, RP11-402K9.1, RPSAP5, GAPDHP20, RPS11P6, POLN, USP9YP3, GFRAL, RP11-52B19.10, CKAP2P1, PATE1, TP53AIP1, SLC25A38P1, PPP1R26P2, RP11-98P2.1, AGGF1P3, PLEKHD1, RAET1K, PDILT, SLC26A8, EVPL, TNRC18P3, HSP90AA2P, OTOG
